# cancer

Organism: Homo sapiens
Source: Harmonizome dataset GAD High Level Gene-Disease Associations
Set type: disease
Association: gene-disease associations curated from genetic association studies
Measurement: genetic association by data aggregation from genome-wide association and other genetic association studies

A malignant neoplasm in which new abnormal tissue grow by excessive cellular division and proliferation more rapidly than normal and continues to grow after the stimuli that initiated the new growth cease. (Experimental Factor Ontology, EFO_0000311)

Genes (2531):
TP53, GSTM1, BRCA1, GSTT1, BRCA2, MTHFR, GSTP1, CYP1A1, XRCC1, EGFR, ERCC2, KRAS, NAT2, TNF, IL1B, IL10, BRAF, XRCC3, VDR, MLH1, CYP2E1, CYP17A1, CCND1, TYMS, NQO1,
MSH2, IL6, AR, OGG1, CYP1B1, MDM2, CDKN2A, HLA-DRB1, TGFB1, ABCB1, ESR1, PTGS2, COMT, ERCC1, CHEK2, IL1RN, SOD2, ATM, EPHX1, APC, CYP19A1, HLA-A, NAT1, XPC, HLA-DQB1,
HLA-B, MPO, CXCL8, CYP2D6, SULT1A1, CDH1, CYP3A4, VEGFA, MTR, CYP1A2, FLT3, ERBB2, NBN, ALDH2, CYP3A5, IGF1, ERCC5, MMP1, MSH6, PIK3CA, RAD51, APEX1, SRD5A2, FAS, IGFBP3,
CDKN1A, MGMT, RET, GSTM3, LTA, IL4, UGT1A1, MTRR, MUTYH, EGF, IFNG, PGR, CASP8, MC1R, XRCC2, XPA, ADH1C, PTEN, ERCC4, CYP2C9, MMP3, ADH1B, PPARG, ESR2, HLA-C,
IL1A, MMP9, TERT, NPM1, FASLG, HFE, JAK2, MMP2, CYP2C19, NOS3, GPX1, BARD1, XRCC4, TLR4, CTLA4, CDKN1B, AURKA, FGFR2, NFKB1, ACE, LIG4, HLA-DQA1, NRAS, KIT, CYP2A6,
IL4R, PARP1, BCL2, KLK3, TGFBR1, GSTA1, HSD17B1, IDH1, VHL, SHMT1, ERCC6, ABCG2, IL2, TP73, XRCC5, IL18, RNASEL, CDKN2B, F5, FCGR3A, DNMT3B, HIF1A, FCGR2A, MYC, ELAC2,
APOE, NOS2, UGT1A7, IL12A, CDK4, IGF1R, CHRNA3, RB1, MMP7, MSMB, MSR1, IL13, AHR, CEBPA, SMAD7, IL12B, HRAS, RAD52, TPMT, IRS1, FGFR4, LEPR, NOD2, CXCL12, CBS,
CHRNA5, IGF2, IGFBP1, LIG1, CTNNB1, BRIP1, SDHB, SLC19A1, LEP, DPYD, WT1, CASP9, MBL2, MTHFD1, PMS2, SHBG, CAT, HLA-DPB1, AKT1, SERPINE1, RAD23B, CYP11A1, MSH3, F2, PON1,
TLR2, CASP10, DRD2, SDHD, RAD50, CASP3, IDH2, BAX, NFKBIA, ITGB3, TNFRSF10A, RFC1, PDGFRA, POLB, ICAM1, MAP3K1, CRP, ATR, IRF4, CCR5, PRKDC, LIG3, MICA, PTGS1, GNAS,
TGFBR2, MRE11, AKR1C3, EXO1, ABCC2, IGF2R, XRCC6, NCOA3, SOD1, FHIT, MYCL, SLC22A3, FGFR3, HSD3B1, JAZF1, LSP1, CHEK1, PCNA, CTBP2, CCNH, WRN, CCL5, UGT1A6, TYR, CXCR2,
KIR3DL1, IRS2, CCL2, BCL6, MEN1, CYP2B6, GH1, SDHC, MMP12, IL6R, BIRC5, NF1, CASP7, UGT1A9, CD14, KDR, UGT2B7, BLM, DHFR, MYH1, GPX4, PTPN11, KLK2, HSD17B2, STK11,
GHR, FBXW7, HSD3B2, TNFRSF1B, TNFRSF1A, ABO, CYP2C8, KIR2DL1, STAT1, FANCA, ERCC3, JAK3, TP53BP1, P2RX7, BAG6, IL10RA, GSTO2, PMS1, GNB3, ABCC1, CYP27B1, CDA, TLR1, TLR6, RUNX1,
IL16, IFNGR2, KIR2DL3, RAG1, OCA2, GSTA4, GSTA2, CYP24A1, TLR10, HSD17B4, CXCR4, COL18A1, GSTO1, GGH, AXIN2, PHB1, CCNE1, KMT2A, NUDT1, TCF7L2, ADIPOQ, CYP2A13, ALOX12, NR3C1, MLH3,
CDK6, CDKN2C, IL1R1, CCND3, KIR2DL2, NOTCH1, RAD54L, SOD3, UGT2B15, PLAU, IGFBP5, KIR2DS2, KIR3DL2, MET, HMOX1, ARL11, TIMP2, VCAM1, KIR2DS4, MMP13, POLI, SMAD4, PSCA, FANCD2, MUC1,
IL5, TLR9, CCR2, ZNF350, ALOX5, CCND2, STAT3, PTCH1, CD28, FANCG, IL15, ABL1, IGFALS, IGFBP2, KIR2DS5, APOB, CYBA, CASR, KIR3DS1, CX3CR1, RHPN2, SULT1A2, PVT1, AIP, MBD4,
CFTR, BAK1, SELE, PLA2G6, BHMT, BCL2L11, FANCC, BCL2L1, KLF6, RAD51C, EDNRB, MMP8, GSK3B, KIR2DS1, TCN2, AMACR, SLC10A2, RXRA, TERF2, TERF1, EPHX2, GHRL, CDKN2D, CASP5, NCF2,
IFNAR2, KITLG, SLC6A3, IL12RB1, CD40, NR1I2, CDK2, CDK7, POLD1, HNF1B, CSF2, GATA3, IFNGR1, KIR2DL4, GPX3, SRD5A1, TAP1, GSTZ1, NR5A2, SLC23A2, RRM1, SULT1E1, HSD17B3, APAF1, JAK1,
SELENOP, INSR, CAV1, KIR3DL3, KIR2DS3, PSMA4, POT1, LPL, CHRNB4, GSTT2, RASSF1, TFRC, PRLR, KIR2DL5A, SSTR2, PRL, NME1, CASP6, CASP2, CASP1, ABCC4, PTPRJ, MIF, POLR1G, SLC22A1,
IGH, GPX2, ITGA2, ITGA6, TAP2, SELENOF, TP53I3, PDE11A, ITGB2, GADD45A, FSHR, DRD4, UGT2B17, HSPA1B, HSPA1L, RAD51B, TYK2, NPAS2, AKR1A1, TNFRSF10B, NOS1, CETP, CD80, CD86, CDC25C,
CBR3, FOLH1, CFLAR, RAC1, BCR, BMP4, MPL, ICOS, BACH1, SLC23A1, SSTR3, TNKS, PDLIM5, UGT1A4, IGF2-AS, PPARD, CD4, ERBB4, DNMT3A, IL15RA, POMC, MBD2, BID, AGT, FPGS,
IL3, PGC, ARNT, IL7R, CSF3, TXNRD2, SERPINA1, ADRB3, PIM1, PLA2G2A, ASXL1, RASA1, SIPA1, DCK, RGS6, FANCE, NFKBIE, EPHA3, TH, RAN, NEIL1, SST, KLK15, STAT5A, DRD1,
BCL2L2, DNMT1, PRKD2, RAD51D, LCT, EDN1, RGS17, SMAD3, ABCG8, HP, ALAD, AGO1, ASIP, CD81, CGA, SLC28A1, CDC25A, GEMIN4, DNAH7, ICAM5, RNASE1, TCEAL1, IL6ST, HLA-DRB4, IGFBP6,
NUDT11, DAB2IP, MDM4, MTAP, SPP1, ATP1B2, EP300, DICER1, APOA2, LMO2, GSTM2, CASP4, IFNAR1, SSTR1, UGT1A8, ADRB2, PPARGC1A, SPINK1, PTGES, ALOX15, INHBA, ABCC3, LHCGR, CES2, IRF1,
CYP3A7, TLR3, SLC45A2, GHRHR, TOPBP1, CCR3, GC, MASP2, UGT1A10, OPRM1, ITGA3, CFH, SUGCT, ODC1, CCNA2, TIMP1, RIPK1, ALDH3A1, CSF1R, RGS5, RGS2, DMRT1, TXN2, RAD54B, KLK4,
KLK10, STAT5B, SRA1, FEN1, PTGIS, MTHFD2, PRSS1, DARS1, DDB2, CCN3, STAT6, RPA1, H2AX, PDCD1, DDX4, PIN1, CDC25B, CYP3A43, CBR1, POLE, XPO5, GHRH, PLCE1, TSHR, TOP2A,
FGF2, EZH2, PRDM2, RXRB, TNFSF9, RAC2, TPCN2, FN1, RECQL, GNRH1, CDKN1C, SHH, MTHFS, MX1, CSNK1E, SLCO1B1, BUB1B, BIRC3, CRY2, ZNF230, TNFSF10, AKR1C1, NCOR2, LMO1, GSTM4,
NF2, SCARB1, AKT2, NCF4, IRAK4, HMGCR, XDH, IKBKB, SLC6A4, NFE2L2, CYP11B2, AGTR1, CD5, AKAP9, E2F2, LIPC, TNFSF13B, IRF3, BIK, CDK5, FANCF, CASP14, HIF1AN, TXNRD1, TEP1,
C1QA, THBS1, MASP1, CHUK, SLC2A1, HUS1, FMO3, RAD18, CYP21A2, SELP, PTPN13, ALOX12B, AHRR, SERPINB2, NCOA1, FUT2, NFKBIB, TP63, SLC4A7, MAOA, NEIL2, LRP5, RELA, FOS, SEC14L2,
IL19, SERPINA3, DAB2, FOXE1, DRD3, PARD3, SLC29A1, INHA, POU1F1, IRAG2, HSD17B12, HDAC2, CEBPE, TGFA, PLAT, H19, MUS81, LDLR, RPA3, REV3L, SMYD3, ACVR2A, MTOR, PDCD5, PDGFRB,
AGO2, PTGDS, TIMP3, PIK3C2A, TNFRSF10D, CLCA2, PIK3R1, IL10RB, LHB, MEST, MYNN, CSTF1, TXN, POLH, AXIN1, GALT, ALDH1A1, SMARCB1, TRAF6, MICB, FLT1, IL23R, NUMA1, ABCA1, CYP7A1,
MAP2K4, MPG, DIO1, IL2RB, DDX20, GNAQ, NUDT10, SMO, NQO2, PER1, TACC3, ATF1, SFTPD, REL, PECAM1, TNFSF18, SSTR5, SSTR4, ADH1A, TYRP1, APOA4, HADHA, TS13, CCL1, MATR3,
DUSP10, NOD1, IRAK3, HGF, MUC6, AKR1C4, UMPS, PPARA, TRB, INHBB, NTRK1, P2RY1, ARHGDIB, NKX3-1, PTTG1, IL12RB2, RBBP8, CDC6, MBD1, DEFB1, GHSR, LRP1B, COL1A1, CTH, PAK6,
CALCR, FCER2, SP140, BTRC, RB1CC1, BCL10, CCR7, GSR, DLC1, C3, C2, PTH, ABCB11, FH, UGT2B4, SERPING1, TTK, FOXC1, ABCC13, MYO5A, BCL2A1, ITGAV, CPEB1, CFB, CAMKK1,
TDG, MPDU1, FCER1A, PSMB9, STS, HLA-G, INSL3, ROS1, ADIPOR1, NMI, MYH7B, THRA, BCL2L10, ERG, CTSH, CTSB, RETN, HTR1D, HTR1B, TNFRSF12A, SCUBE2, TG, SLC4A2, ITGB4, AICDA,
LY96, LRP6, C8B, XBP1, FSHB, RELB, KLK6, KLK7, MAD2L1, GLO1, NFKB2, BAP1, FADD, NRIP1, MS4A1, MAPK1, CCL11, CCL13, ALOXE3, LMOD1, CASP8AP2, MBP, MEFV, CPA4, SLC11A1,
TRADD, CNTNAP1, HPN, ACVR1, ZFPM1, BPI, HSPA1A, LAPTM4B, DAPK1, SMAD2, IGFBP4, PCTP, FRZB, PRF1, AURKB, CAV2, CYBB, PPP2R1B, SCGB1A1, ELANE, FZD7, TARBP2, PTGDR, ALOX5AP, ALOX15B,
SLC24A3, SKP2, DLG5, FUT3, F13A1, TNFRSF10C, XIAP, PRKAR1A, CYP7B1, C4BPA, C4BPB, PTPN1, TGM1, TBXAS1, MMP14, TCN1, TSC1, POLK, IL17F, LPO, ICAM4, SSPN, CD38, TSC2, TRAF2,
TRAF5, TWIST1, SNAI1, ENG, LTBR, FLACC1, NPY, ANK2, EPHB2, DCLRE1C, ABCA6, ABCA7, ABCA5, GRPR, ADH7, MMP21, PTK2, UBE2I, C1S, GNRHR, BIRC2, KLKB1, CPB2, CSNK1D, C1QB,
PER3, HPGD, MKI67, SFTPB, MYD88, TNFAIP2, SLC39A2, LITAF, TNIP1, SLC30A1, RAF1, NINJ1, NCOR1, UCP3, CCN2, CCL7, CCL8, GSTM5, MCM6, DUSP12, OPRD1, IL5RA, CCNB1, TERC, KRT23,
IRAK1, FTO, MITF, GFRA1, TSG101, AKR1C2, NXPH1, CD209, PPARGC1B, DHDH, MC4R, EMSY, AKAP10, TERF2IP, NR1H4, TNFRSF13B, TNFRSF13C, GCLC, ALK, SELPLG, STK17B, KLRC4, CYP11B1, INHBC, IFNA1,
MYBL2, PLAUR, LOX, BAD, ERBB3, KLK1, NDUFS2, ESPL1, E2F1, CAPN10, LTBP1, UNG, LCAT, RAB15, TNFRSF14, TNFRSF18, TNFRSF19, CYP2F1, BICD1, MAL, CD44, CD46, NUBP2, ACP1, FARP2,
STXBP4, HAPLN1, RERG, PRKCA, IL9, TLR7, TLR5, TLR8, GZMB, SLAMF1, LZTS1, PIWIL1, CCR1, CCR4, CCR8, PIK3CB, C9, C7, C6, C5, SOCS3, SOCS2, SOAT2, HNF1A, CSF1,
AIMP2, HSPA6, NTHL1, TNFSF8, TFF1, TFF3, LPIN2, SLC2A4, FMO2, SP110, BCCIP, HPSE, MDC1, RAG2, EFNB3, TNFRSF11B, STAT4, STAT2, ITGA9, CHST3, PHOX2B, SEZ6L, PTCH2, CCDC170, FCER1G,
PSMB8, FBXO10, CNR1, ADAM17, ADAM19, GABBR1, CDC42EP3, ACACA, CLMP, SERPINB3, HLA-F, RIPK2, NAA80, MMAB, NOTCH2, LY6G6D, GPC5, ORM1, RFC2, DCN, DCC, FLRT2, RGS9, SOS1, BCL2L13,
HSD11B1, NCOA2, NCOA4, GPR65, DEFA6, DEFA5, DEFA4, DEFA3, FOXP4, NRP1, TNKS2, PLD2, SCNN1A, PTHLH, AMH, AMT, ITGB1, IL9R, C1QBP, ITGA11, HERC2, LRP2, STIM2, C8A, C8G,
PTPN22, SERPINI1, MAPT, MSRA, CHRNA7, MUC7, EGR2, SFRP2, SFRP4, KLK12, KLK11, CER1, MS4A2, NUP153, CCL18, BUB1, OGT, GLG1, POU2AF1, HSD17B7, RFC5, RFC4, ARG1, FASN, MTIF3,
RPS6KB1, RPS6KB2, SULT2A1, BICRA, NOX3, UBE3B, ICAM3, PRSS2, TSLP, MAT2A, TP53BP2, SYNE1, WHR1, BMAL1, DKK3, HDAC1, HDAC9, MAP3K12, SLC14A1, RGS11, LRPAP1, IGFBP7, CCL20, CCL24, CCL26,
ATP5F1A, RPA2, GP1BA, NEK2, ZP1, ACAA1, DELEC1, MUC5AC, WNT2B, IREB2, PDCD10, PRNP, DEFB118, DMBT1, BAG3, BAG1, BAG5, IL1RAP, SLC24A4, HLA-E, RAD21, TANK, JUN, REV1, RAD1,
CLCA1, SULT1C2, CD83, SLC8A1, BNIP3L, RFC3, FES, PDGFB, FOXP3, NDFIP1, TGM5, TUBD1, GRIK1, PADI4, CDC20, MMP10, GNB4, GTF2A1, SERPINC1, CDC14A, TCF12, POLL, IL17C, GALNT1, KIF1B,
DEFB127, DEFB126, ICAM2, NEUROD2, HMGA2, IRX4, IRX1, SPARC, NFRKB, IFI27, CD34, CD36, DEF6, FCGR3B, VKORC1, PFKFB2, ITPA, RRM2B, FGF4, CENPF, CENPE, DHX33, RAVER1, RYR2, MC2R,
CBL, SLC22A4, TNFSF4, MAP2K1, CSNK2A1, ETV6, HLA-DPA1, DNAJA1, BMP1, ADH6, ADH5, ADH4, CDC73, HLA-DRB3, HLA-DRB5, PRKAA1, NT5E, C1D, GPR108, GMNN, LUM, POLQ, ANKK1, MAGED1, LATS1,
MAD1L1, TTLL1, CR2, CR1, KCNE4, DNASE1, MTA1, CUBN, SLC28A2, SLC28A3, RPS6KA1, PNKP, PTGER2, TNFRSF9, SENP3, SLC2A11, FCGRT, CA9, FGFR1, DCTD, ZNF184, TRAM1, TGFB2, CORO1C, KCNMB2,
TNFSF13, CIITA, LBP, SLC30A5, SLC30A4, SLC30A2, APTX, BCL7C, BCL7A, TNC, PML, UGT1A, CDC45, DPYS, ADAM33, NUDT6, BGLAP, DDR1, PEX14, LMO4, GJB2, MCM5, MCM4, MCM2, P4HA2,
PPP1R1B, SPRY4, TNFSF14, AKT3, ABHD16A, IRAK2, SERPINE2, SOX10, HES7, ELMO1, TIRAP, UGT1A3, UQCRFS1, TNFRSF6B, HAVCR2, CCN4, ADA, EPAS1, LMAN1, NAB2, AKAP13, ESRRG, ST14, TRPS1, IL11RA,
AGTR2, NR1H3, FOLR1, TIPARP, PIGR, HNF4G, HNF4A, WEE1, SHC1, SELENOS, E2F5, SECTM1, GSPT2, TOLLIP, PPP2R5E, CDX2, PTPRT, STAR, PANX1, PTGDR2, CCR6, PIK3CG, PIK3C3, PAK1, NUBP1,
GAS1, FCGR2B, CUL2, ANXA13, CD79B, PTP4A1, NR1I3, GRB7, POLR2B, POLR2K, MSX1, CXCL14, HCN1, GLS, IL17RB, MTMR3, SAI1, MYH11, CBFB, PODXL, RUNX3, MNAT1, SEMA3B, TCF20, CCR9,
POLD2, ID3, RECQL4, SOCS4, SOCS1, IL1R2, STARD3, RING1, GTF2E1, MSH5, PACSIN2, ATF7IP, RBMS3, TOX3, STRN4, NDN, INSIG2, MDK, HTR3B, CCN1, PKHD1, CSK, CARM1, TFF2, TMPRSS2,
CREBBP, STX18, DPP6, RBL1, RBL2, RIC3, SPI1, CXCL10, CAPN2, CAPN9, IFNA17, USP1, NIN, PTH1R, ZNF76, ATRN, ITGA1, ITGA4, ITGA7, CHST9, ITGAE, ABCE1, RAD9A, DLGAP1, GCNT2,
TAGLN, DLEC1, PDK1, DDIT3, ATP5F1C, NPC2, NPC1, BTG4, NPM2, FOXN1, NICN1, SLC17A6, HOXB13, GHITM, GSDME, WNT2, AGXT, WNT4, DKK1, SHANK3, PCSK9, SETBP1, CDC34, CCNA1, PPP1R13B,
TMC5, WNT10B, LAMB3, GPRC6A, IL24, MACROH2A2, FTL, OR2C3, BPNT1, MTM1, SERPINB7, WWOX, ABLIM1, ABLIM2, FOXF2, WIF1, NOTCH3, ADIPOR2, EFCAB11, POMT1, AIF1, GPC1, ORM2, MYLK2, ZFHX3,
NFYC, SKIL, PAH, TCAP, RGS4, RGS7, RGS1, RGS3, RGS8, MRPS9, IFI35, CD27, CD24, H1-6, H1-2, GNMT, BCL2L12, HSD11B2, GTF2H1, COX7A2L, IFNW1, STIP1, NCOA6, STARD3NL, FBN1,
F13B, CTSK, CTSD, PNLIP, ACOT13, PDGFC, PYGO1, KLC1, VWF, IFNA21, NUMBL, NRP2, GSTA5, GSTA3, EPOR, YWHAQ, YWHAH, YWHAG, YWHAE, CHST11, ROCK2, AGER, PLD3, HACE1, PIP,
ZFYVE21, LINC00523, LINC00520, DCTN1, PLCL1, ITGB5, ITGB8, EXT1, TCTA, ABCB4, GADD45B, GADD45G, MAML2, IFNB1, LRP1, LRP4, PTPN21, CHIT1, SERPINI2, DMRTA1, HK2, TBX2, CHRNA6, CHRNA1, MTCP1,
IL3RA, RELN, KLK5, KLK8, KLK9, FDFT1, CYP27A1, TEX14, MAD2L2, ENO2, PRDM5, EPG5, CRACD, KLK13, KLK14, LRRK2, SIAH2, DDX25, THBD, CNGB3, PCDH18, KISS1, VTI1A, SH3GLB1, CHI3L1,
CLSPN, UPF2, PINX1, DSC3, SORCS2, MAPK8, MAPK9, SERPINA6, MUC16, CTCF, RASGRP1, COX7B2, P2RY12, COX6C, BUB3, CRHR2, CRHR1, CDYL, ATRX, DRD5, TBXA2R, SEL1L, CGB5, EMP2, EMP3,
TMSB4X, WDR3, MAGEE1, HSD17B8, IL33R, IL36R, TNFRSF21, TNFRSF25, CBX6, APOC3, APOC1, PGK1, CDH11, CDH12, HTR1A, TDP1, ARG2, CD59, GART, CALB2, FXN, ERO1B, HOXD4, HOXD1, HOXD3,
HMGCS1, HMGCS2, ADAM8, UGT2B10, UGT2B11, ACO1, KLF5, KLF3, PTGES2, F11, NODAL, PTPRCAP, LCN2, VPS52, DUOX1, DHX16, UBE3A, CYSLTR1, HSPA13, CXCR6, VNN2, BTNL2, RACK1, COL21A1, S100A10,
SERPINB10, AFG3L1P, DAPK3, TNR, EHF, IL22, PLCG2, DKK4, TUBB, HDAC3, CDT1, CST5, PLA2R1, CTNNA2, TOMM40, ATIC, HDAC10, MAN2A1, RBFOX1, MALT1, OPRK1, DNAH12, SLC13A1, RGS16, RGS14,
RGS12, RGS13, RGS10, RGS18, PLAA, DHX9, B2M, PSAP, MGRN1, CHFR, CTCFL, BRD7, PLSCR3, GNA11, GTF2F1, CCL22, CCL27, CSNK1A1, RAP1B, RAP1A, NPAT, MATN2, PCGEM1, KRT1, KRT5,
DACT1, RECK, PHC2, THAP12, UBE2D2, APOM, CABP2, FBXO33, GPATCH2L, RAI1, LGALS3BP, DFFB, NEK7, NEK9, BMX, AS3MT, NDFIP2, ECE1, AURKC, ZHX2, ATP5PF, ATP5PO, SLC40A1, CPZ, SUFU,
COL11A1, HSF1, KPNA2, SULT2B1, PTPN3, HSPB1, TAF1, MGST2, MGST1, BPIFA1, FOXO1, SCP2D1, CBLIF, ZWINT, TIGAR, TRIM21, BAG4, FZD1, FZD3, FZD4, CSF3R, MME, DISC1, IFI16, ABCA12,
ARHGEF2, CDH2, AHCY, PARG, EPX, EPO, FADS1, PLOD2, PLOD1, PIK3C2B, LST1, PRKRA, FUT7, PNMT, ATP5MF, GH2, SFN, ACTB, MT1X, IRF2BPL, SHMT2, PPFIBP2, KIF26A, FSTL1, IGHMBP2,
FGF12, FGF10, APOL3, MMUT, TRPM7, TFDP2, TFDP1, BCAS1, GALNT12, GALNT13, PIK3R3, ANKRD7, GRAP2, KCNH8, CHAF1A, MYCN, MSLN, EVC, SVIL, UQCRB, RRAS2, PTPN5, NNMT, ARRB2, MSH4,
JMY, LRIG2, SDHA, IFNK, ADRA1A, NELL1, DNAJB9, DIDO1, SLC22A5, XPR1, ATP6V1C1, PPP1R3A, COL12A1, TTF1, ANXA1, ANXA2, ANXA9, USH2A, CPT2, HUNK, GRIP1, CDC27, PPP1R12A, PXN, ANGPTL1,
KCNK10, RIOK1, ERAP1, EGLN3, DNAH8, SH3YL1, WNT5A, PAIP2, PAPSS1, HMMR, ANPEP, POLG, LTB4R, POLM, DDAH1, KIF11, NLRP3, DKK2, SELENBP1, MAGEC1, SNX16, SNX19, SMTN, MAP4K2, NRG1,
NRG3, EIF4EBP2, SPINT1, OTX1, BRAP, HAX1, CLASP1, IRX5, APOA5, APOA1, XPO4, SLIT3, SLIT2, PDE8B, DBH, MANBA, MED1, TCF7, AFP, AMPD1, AREG, PRDX4, MMRN1, CD33, KAT2B,
ADAMTS18, SORD, EYA2, MAFB, MAFG, CTIF, TRAF3, POLR1D, POLE2, GRM1, HOXB2, CTAG2, DYRK2, HSPE1, TPO, HRK, CYP4B1, FLT4, MS4A6A, RBFOX2, RNASE3, FGF9, FGF5, SGCG, SGCD,
SGCZ, DGKI, DGKB, VEGFC, RHEB, EMC1, SLC38A4, ANK1, SSH2, SSH1, DHX36, CABIN1, EZH1, NDUFB9, NDUFB8, NDUFB6, NDUFB5, NDUFB2, DNAH11, EPHB1, SH3GL2, SPAG5, DSCAM, OSMR, IL18R1,
HIC1, RXRG, ABCA4, IFNA6, CORO2B, CHRNB3, PLXNA2, MAP2K2, ATP5MC2, KDM5D, ETV1, SP1, ATP2A2, ATP2A3, SDK1, MTCL1, NRXN2, MLF2, VCP, AIRE, TUBG1, TUBG2, MRPL23, CHD1L, MRC1,
MYO1D, LGALS3, LGALS1, TAX1BP1, BMP2, RASSF5, CHD1, CHD5, SKIC2, TTC4, CHDH, PRDM16, PRDM10, MPI, TAS2R14, LIMD1, IL2RA, CDK10, MMP26, DAAM2, DAXX, FST, RNF2, GPANK1, GNRH2,
PELP1, S100A7, S100A1, S100A2, PMEL, RUVBL1, KIF2A, KIF2C, KIF23, SMURF1, TFR2, MAGED2, ATP8B1, NDUFV2, NRDC, DTNB, LATS2, MX2, CHL1, CCNE2, TTPA, ZNF354A, BCHE, DCP1B, G6PD,
SERPINF1, SREBF1, MTA3, BACH2, KCNIP4, KCNIP3, RPS6KA2, RPS6KA3, RPS6KA5, COX11, TUB, PER2, GBA1, CTDP1, TLK2, TACC1, TACC2, GNAT2, PCDH7, ATF6, GPI, PTGER4, PTGER1, PTGER3, STK4,
TNFRSF8, GUCY2D, GUCY2F, F7, GFPT1, KATNA1, HAS1, IRS4, AMD1, CYP4F11, TRPV6, CXCL1, CXCL3, CXCL5, CXCL6, CXCL9, NDUFA6, NDUFA5, NDUFA9, BIRC6, TNFAIP6, TNFAIP3, GFI1, ARHGEF11, CA6,
CYLD, SEMA5B, TGFB3, TAL1, SIRT3, SIRT1, PBOV1, SLC20A1, MFAP4, SNAP25, STAG3, ATP1B1, TIMELESS, FABP2, GRIA1, DOCK4, SLC30A8, SLC30A7, SLC30A6, EML4, ESRRA, ESRRB, XCL1, TFPI2, CHGA,
GDNF, CDC40, TCL1A, TBR1, MEF2C, MEF2B, RPLP1, CSMD1, PAX5, PAX4, PAX3, PAX8, DDR2, UCP1, MUC5B, AVEN, TES, LMO7, GJB1, GJB5, TIAM1, CPT1B, MCM7, CSH1, SART1,
TREX1, FDX1, ATXN3, EBAG9, CCNB2, TPD52, LAMC1, RWDD3, ERN1, UPB1, SRP14, ASPM, ACVR1B, SOX17, C4A, KPNB1, RTN3, IER3, PKP4, BTLA, LSM2, SMUG1, FOXA1, SEC23B, SUV39H2,
PON2, GFRA3, GFRA2, MUC2, FGL1, CTHRC1, MAGEA1, MAGEA4, NXPH2, BTK, KATNB1, SCGB3A1, PRMT3, CX3CL1, BLOC1S4, CABP4, SPINK7, ARPC1A, CCN6, JUND, CELF4, N4BP1, FUCA1, FCGR1BP, FCGR1A,
MADD, LRRTM1, LRRTM2, H1-0, CLU, COBL, INPPL1, ZNF202, ADGRE1, IFITM1, ROBO4, FBXL7, CPXCR1, RNH1, TRG, SLC26A4, BMF, PEMT, SQOR, BNIP1, BNIP2, BNIP3, JAG1, AJUBA, CDH3,
MYO3A, VTN, KEAP1, POLA2, SLC5A8, CARD10, GLCCI1, MAPRE1, MAPRE2, NR1H2, ALDH4A1, SPOCK2, GCLM, MYO7A, MVK, STK17A, TGFBR3, MLLT10, BCAR1, SOX9, INHBE, TSHB, ABCC8, ABCC5, RYR1,
ENPP5, ENPP1, DNM2, RAD23A, IFNA8, IFNA2, CCKAR, IFNA5, FOXQ1, COL4A2, HLX, COX4I2, GGCX, GJA4, FOXL2, FOXL1, SMOC1, PSMA6, HABP4, NDRG1, SRC, EIF2AK2, PIGU, NTRK3, HELLS,
TALDO1, CRY1, PALM2AKAP2, TUBE1, CETN3, CETN2, LTC4S, SORT1, P2RY2, SEC61G, ME1, ATP5MG, ANGPT4, TOP1MT, CES1, UCP2, CDC16, DPF3, DPF1, BLMH, KLF12, KLF11, NDUFS1, NDUFS4, NDUFS5,
NDUFS6, RHBDL2, CPNE7, DNMT3L, SNRPB, PRKAG2, ELAVL4, ELAVL2, SULT4A1, HINT1, E2F6, E2F4, E2F3, IFITM2, RMC1, COX7A2, TBP, MLLT3, EPM2AIP1, CDX1, OAS1, OAS3, CDC7, GNAI2, ACHE,
RPS19, GGT1, PTPRU, PTPRS, PTPRD, PTPRM, IFIT1, TLE1, LTBP4, LTBP2, MLPH, SLC25A19, VEGFD, IRF7, IRF5, ZBTB16, DHCR24, FGFRL1, CRLF3, PRKN, DMTF1, TNFRSF17, HPRT1, NDUFA10, RHOBTB2,
WNT11, CCNG1, CCNG2, BBS4, PIK3CD, CD48, PAK3, SMARCA2, SMARCA4, COL6A3, CALCA, CUL1, CD79A, CBLN1, AMHR2, GRB2, POLR2E, POLR2D, POLR2F, POLR2A, POLR2C, POLR2H, POLR2J, CIDEB, ING1,
ACP5, ACP2, SACS, STXBP5, PRKCH, SETDB1, SYK, TOP3A, FLT3LG, SAT1, DMC1, SSBP2, L1CAM, GDF15, RPH3AL, PPP2R1A, PIK3AP1, PGD, NDUFC2, IFRD2, ADAR, ZNF24, RNPEP, RANBP1, FKRP,
PLCB1, TBX3, TBX4, TBX5, GPR143, SEMA3F, C1QTNF7, ADGRB3, MARS1, TOX, SLC12A2, IRAG1, MYT1, ATP5PB, GABARAPL1, MTSS1, FURIN, OVOL1, GSS, PTPRN2, POLD3, ID2, GLI2, GLI3, ORC4,
ORC3, RGS20, CYYR1, NLK, ELOA, POR, PPM1E, GCFC2, AP3B1, PPP1CB, SOCS5, ITPR3, ITPR1, PGRMC2, ARHGAP10, DDX18, TRIP11, TRIP12, PACSIN1, HAL, SFPQ, DAD1, METTL1, PDPK1, POP1,
PTK2B, PROM1, CNTN6, CDC42BPB, CNGA3, MCM3, BMPR2, KIFAP3, MLANA, MRC2, METAP2, KL, MRPS30, DYSF, GATA6, GATA2, GATA1, NDUFV3, LAMA1, LAMA2, LAMA5, HTR3D, HTR3E, HTR3C, HTR3A,
CLOCK, AATF, CCHCR1, BHLHE41, SELL, BST2, IMPG2, IMPG1, CMKLR1, CYC1, CYP39A1, THBS4, DOK1, HSPA5, HSPA8, LIFR, EMILIN2, PPP2R2A, HNRNPDL, DAP3, RPN1, GCK, PROZ, TAPBP, ACYP2,
NEDD4, TMPRSS6, ABCC11, SEM1, FMO1, AKNA, KRT85, DPP4, SUOX, STK39, DUSP5, DUSP1, MTF1, SEMA4G, ACTA2, SIM1, MGAT4A, RAD17, UBE4B, SPRY1, TRPC7, MYH3, PHF11, CAPN6, CAPN3,
CMA1, POLG2, TYROBP, IFNA10, IFNA16, IFNA14, IGK, GPX5, GPX6, ARVCF, YAP1, KIF13A, HPS1, YPEL1, C3AR1, USP7, TNFRSF11A, DDC, PDE4D, BMPR1A, ALDOB, HAO1, HAO2, SFTPA1, GIPC1,
GIPC3, FZR1, MEGF11, BET1L, BTBD3, BTBD2
